Organism: Schizosaccharomyces pombe
Source: PomBase single-locus phenotype annotations

Genes whose perturbation gives this phenotype (1):
- plb1 (lysophospholipase 1): plb1delta (deletion, microscopy) PMID:12715160

Phenotype: fragmented nucleus during cellular response to salt stress
A cell phenotype observed in the vegetative growth phase of the life cycle in which nucleus is broken into multiple small fragments that are smaller than a normal nucleus, hen the cell is subject to salt stress.
Identifier: FYPO:0003474
Synonyms: fragmented nucleus during cellular response to salt stress during vegetative growth
Parent terms: is a fragmented nucleus during vegetative growth
